Organism: Candidozyma auris
Source: Gene Ontology annotations
Aspect: molecular function
Evidence codes: IEA electronic annotation

Genes annotated directly (2):
- CJI97_005291: enables, IEA
- B9J08_005208: enables, IEA

GO term: acetyl-CoA transmembrane transporter activity
Enables the transfer of acetyl-CoA from one side of a membrane to the other. Acetyl-CoA is a derivative of coenzyme A in which the sulfhydryl group is acetylated; it is a metabolite derived from several pathways (e.g. glycolysis, fatty acid oxidation, amino-acid catabolism) and is further metabolized by the tricarboxylic acid cycle. It is a key intermediate in lipid and terpenoid biosynthesis.
Identifier: GO:0008521
Parent terms: is a organophosphate ester transmembrane transporter activity; is a nucleobase-containing compound transmembrane transporter activity; is a sulfur compound transmembrane transporter activity
